Guanarito mammarenavirus L protein
Homo sapiens, Enrichr library Virus-Host PPI P-HIPSTer 2020

Set type: human proteins that interact, or are predicted to interact, with a virus or viral protein
Resource: http://phipster.org/

Genes (137):
TLN1, DUX4L7, PPP2R5C, HSPA5, PROP1, KALRN, POU2F1, PXN, ANHX, DUX3, BRCA1, PEX5, H2AC18, MEIS3P2, DBX2, TTC32, PLS3, SUMO2, SOX30, HESX1, YWHAQ, DMBX1, UBD, ATM, ACTN4,
STUB1, DUX4L4, TUBA1A, YWHAG, TRIM28, DUX4L5, HOXA1, DUX4L6, MACROH2A1, SIX4, CDC27, BAG3, TERF1, DUX4L2, H2AC11, NKX2-4, YWHAH, H2AC20, STX1B, H2AC7, ACTN1, UBC, NKX6-2, TUBG1, ESR1,
VARS1, TERF2, IRX4, MGST2, CAND1, CHERP, OTP, STAT3, SNX32, RHOA, H4C1, DST, SOX2, CTNNA2, TNNI2, PTK2, CERS5, EZR, LIG4, HSPA4, ABL1, PKM, APOA4, MSX2, ADNP2,
CDK5, PSMD1, STK25, ACBD7, ACTN2, FN1, APC, NKX2-2, DNAJB7, NCOR1, RB1, DNAJC15, MIXL1, YWHAB, TNNI1, HGS, STX11, MACF1, TCF7, PRRX1, NKX2-5, APP, SPTAN1, H2AX, GBX2,
PTK2B, NKX2-8, DUX4, HMGXB4, SGTA, HOXD3, MSN, SRC, SUMO1, DUX4L3, HMX1, STX6, HSPA8, DUX4L9, H2BC21, EP300, CREBBP, YWHAE, CTNNB1, RBL1, RAD23B, HOXC5, IL12B, ELAVL1, ARHGEF4,
RSL1D1, RBL2, YWHAZ, H2AC4, BAG5, STAT1, STX10, RPL35, CALM1, SPTA1, SFN, GRB2
